Organism: Homo sapiens
Source: TransmiR v3, ChIP-seq

Level 1: binding at a predicted promoter (1):
hsa-mir-12136

Level 2: binding at a promoter supported by high-throughput data (1):
- hsa-mir-4485

Transcription factor: NR1D1 (nuclear receptor subfamily 1 group D member 1)
